Term: oviduct
Species: Sus scrofa
Database: TISSUES (Jensen lab), knowledge channel; confidence from 1 to 5
Description: Either of a pair of slender ducts through which ova pass from the ovaries to the uterus in the female reproductive system of humans and higher mammals.
Identifier: BTO:0000980
Parent terms: is a internal female genital organ
Aspect: BrendaTissueOBO

Genes annotated directly (1):
- PRDX6 (peroxiredoxin 6): confidence 4, UniProtKB-RC
